Artery cell, Embryonic Kidney
Homo sapiens, CellMarker 2.0

Cell Ontology: CL:1001045
Papers: Generation of Human PSC-Derived Kidney Organoids with Patterned Nephron Segments and a De Novo Vascular Network. Cell stem cell 2019 (PMID 31303547)
Tissue: Embryonic Kidney
Condition: normal

Marker genes (3):
- CXCR4 (C-X-C motif chemokine receptor 4): experiment (PMID 31303547)
- DLL4 (delta like canonical Notch ligand 4): experiment (PMID 31303547)
- NOTCH4 (notch receptor 4): experiment (PMID 31303547)
